GO term: PAN complex
Species: Bos taurus
Database: Gene Ontology annotations
Description: A complex that possesses poly(A)-specific ribonuclease activity; catalyzes the message-specific shortening of mRNA poly(A) tails. Contains at least two subunits, known as Pan2p and Pan3p in Saccharomyces.
Identifier: GO:0031251
Synonyms: poly(A) nuclease complex
Parent terms: is a exoribonuclease complex; part of cytoplasm
Aspect: cellular component
Evidence codes: IBA biological aspect of ancestor; IEA electronic annotation

Genes annotated directly (2):
- PAN2 (poly(A) specific ribonuclease subunit PAN2): part of, IEA
- PAN3 (poly(A) specific ribonuclease subunit PAN3): part of, IEA; IBA
